Organism: Mus musculus
Source: Enrichr library ChEA 2022
Set type: target genes near binding peaks of a transcription factor in ChIP experiments
Resource: https://maayanlab.cloud/chea3/

Genes (108):
Abtb2, Ahr, Mak, Amot, Amph, Ank, Anxa1, Asxl1, Bcl2, Bcl6, Btla, Ccr7, Cd28, Cd44, Cd53, Cd69, Cnga1, Cnot2, Ctla4, Dad1, Elf1, Elmo1, Enpp1, Ets1, Etv3,
Exoc2, Ext1, Fam3c, Fbln5, Frs2, Gbp5, Ggta1, Grb14, Hif1a, Icos, Ifit3, Ifng, Ift80, Il2ra, Impa1, Irf2, Irf4, Itm2b, Jak1, Elk3, Klf2, Klf3, Klf6, Lats2, Lnx2,
Lrig1, Lsm5, Mgat5, Nek7, Ninj2, Nr2e3, Nr4a3, Nr5a2, Nrip1, Nrp1, Olig3, Pag1, Park7, Parm1, Pde7a, Peli1, Pias2, Plcg1, Psd4, Ptprk, Rab19, Rap1a, Rasa3, Rbl1, Rbl2,
Reep3, Rfx3, Rgs10, Rgs13, Rhoh, Rras2, Satb1, Scn8a, Sgce, Smad3, Snx9, Sp100, Srpk1, Stat4, Stk24, Sumf1, Tlk1, Tlr6, Tlr8, Top2b, Tpp2, Trat1, Trib1, Trib2, Ttc5,
Ube2h, Ust, Vps54, Wdr35, Wdr37, Xcl1, Zbtb1, Zpbp2

Set: FOXP3 17237761 ChIP-ChIP TREG Mouse
Study: PMID:17237761
